Set: protein localization to organelle (GO:0033365)
Species: Caenorhabditis elegans
Database: WormEnrichr library Coexpression Predicted GO Biological Process 2018
Set type: genes predicted for the term from their co-expression with genes already linked to it

Genes (200):
aat-3, abts-3, acy-1, acy-3, aex-3, ajm-1, apa-2, aptf-1, arl-3, ast-1, atf-2, atgp-1, B0198.3, bbs-2, bbs-8, bug-1, C24A8.6, cam-1, camt-1, cbp-1, ccep-290, cdh-3, ceh-31, ceh-6, cfi-1,
che-11, che-12, che-13, che-2, che-3, cka-2, clec-78, cmk-1, col-76, col-99, cpna-5, crb-1, cst-2, daf-10, daf-19, daf-3, daf-5, ddr-1, deb-1, dep-1, dgk-1, dlg-1, dma-1, dre-1, dyf-1,
dyf-18, dyf-2, dys-1, ebp-1, egl-10, egl-19, egl-2, egl-30, egl-38, egl-46, eps-8, exc-5, exc-7, F10E7.9, F26E4.3, F43B10.1, F47G4.4, fmi-1, frm-3, gap-2, gbb-1, gck-4, gcy-22, gcy-8, glr-1,
gpa-7, gpb-1, grdn-1, gsa-1, hbl-1, hda-4, hif-1, hlb-1, hst-3.2, ift-139, ift-74, ifta-2, ikb-1, jac-1, jbts-14, jmjd-3.1, jnk-1, jph-1, kin-29, klc-2, lad-2, ldb-1, lgc-20, lgc-28, lgc-39,
lgc-4, lim-4, lim-7, lin-14, lin-17, lin-2, lin-59, lrch-1, lrk-1, mab-20, madd-2, madd-4, magi-1, mapk-15, marc-5, mig-1, mig-6, mks-3, mks-5, myrf-2, nab-1, nhr-3, nphp-1, olrn-1, osm-1,
osm-12, osm-5, pag-3, par-1, pde-4, plc-1, plx-1, plx-2, pry-1, ptp-3, qui-1, R09E10.5, rbc-1, rbf-1, rhgf-2, ric-19, rpm-1, rrc-1, sad-1, set-16, shn-1, slo-1, slt-1, sma-1, sma-9,
snf-1, spc-1, stn-1, sup-37, syd-1, syd-2, syg-1, syg-2, ten-1, tln-1, toca-1, tol-1, tpa-1, ttx-1, tub-2, twf-2, twk-11, uig-1, unc-10, unc-103, unc-104, unc-115, unc-116, unc-13, unc-14,
unc-16, unc-2, unc-3, unc-30, unc-33, unc-36, unc-41, unc-44, unc-51, unc-53, unc-70, unc-73, unc-79, unc-80, unc-83, unc-86, vab-1, vab-10, vab-3, vps-50, xbx-1, zag-1, zfh-2, zfp-1, zoo-1
